Set: TG(18:1(11Z)/18:1(11Z)/22:5(4Z,7Z,10Z,13Z,16Z))
Species: Homo sapiens
Database: Harmonizome dataset HMDB Metabolites of Enzymes
Link: http://www.hmdb.ca/metabolites/HMDB49274
Set type: metabolite
Association: protein-metabolite associations by manual literature curation
Measurement: association by literature curation

Genes (34):
APOA1 APOA4 APOA5 APOB APOC3 APOE CD36 CEL CES1 CETP CPT1A CPT1B CPT2 DGAT1 DGAT2 LIPA LIPC LIPE LIPF LIPG LPL MGLL MOGAT1 MOGAT2 MOGAT3
MTTP P4HB PLB1 PNLIP PNLIPRP1 PNLIPRP2 PNPLA3 PNPLA4 SLC27A1
